Organism: Sus scrofa
Source: Gene Ontology annotations
Aspect: molecular function
Evidence codes: IEA electronic annotation

Genes annotated directly (2):
- BRD4 (bromodomain containing 4): enables, IEA
- MLLT3 (MLLT3 super elongation complex subunit): enables, IEA

GO term: histone H3K9ac reader activity
A histone reader that recognizes a histone H3 acetylated at lysine 9.
Identifier: GO:0140072
Parent terms: is a histone H3 reader activity
